# visual system development

Organism: Mus musculus
Source: miEAA, miRPathDB GO Biological process mature

microRNAs (24):
mmu-miR-7650-3p mmu-miR-135b-5p mmu-miR-5128 mmu-miR-1949 mmu-miR-3109-3p mmu-miR-1843a-5p mmu-miR-291a-5p mmu-miR-130a-3p mmu-miR-582-5p mmu-miR-130b-3p mmu-miR-153-3p mmu-miR-291b-5p mmu-miR-3079-5p mmu-miR-1191b-3p mmu-miR-301a-3p mmu-miR-1224-5p mmu-miR-708-5p mmu-miR-1901 mmu-miR-3058-5p mmu-miR-34b-3p mmu-miR-28a-5p mmu-miR-324-5p mmu-miR-135a-5p mmu-miR-532-5p
